Organism: Homo sapiens
Source: miEAA, NPInter mature

microRNAs (1):
hsa-miR-135b-5p

microRNA set: NONHSAG044304
